# Lymphoblastoid BTO:0000773 X126.126 HM25.GM12878

Organism: Homo sapiens
Source: Enrichr library ProteomicsDB 2020
Set type: proteins with high abundance in a cell line or tissue by mass spectrometry
Resource: https://www.proteomicsdb.org/

Genes (662):
AKAP8 LARS2 BAG5 NELFA RNASEH2C NDUFAF4 FAF1 B4GALT5 TNPO2 USP10 FRYL EED ATG4B EIF4ENIF1 TRIM21 SMCHD1 ARFGEF2 SENP6 BCAR1 CSPP1 CAPN11 USP40 BRD4 DDX1 SEC14L1
MCC ISY1 NDEL1 GHDC SNX8 UHRF1 FADD CREB1 ANKRD13A SCO2 MYO6 HERC5 LARP1 RPS10 ASMTL GTPBP1 PRPF40A CTBP1 EPC1 MYSM1 KIF2A DOCK10 POLG2 LOXHD1 RBM12
TRAPPC1 LRRFIP1 SMC2 TTC21B TBCE GAPVD1 MT-ND2 TNRC18 CCDC167 RIGI PSMD8 EPS15 CASZ1 APOBEC3B POLR1A FGR AK6 NUDCD2 ARL2 PTEN UBL4A TRANK1 TAF8 TMEM230 GATAD2A
COG8 COMMD4 PPP4R2 FIP1L1 AACS ACIN1 WDFY4 MAPK8 MYD88 URB1 CYRIB MED1 IRF9 MRPS9 CD38 RAD9A NUDCD3 SREBF2 DTL GOPC MAPKAPK5 CARS1 LIMK1 HM13 CAB39
PLEKHO2 CCNA2 MRPS27 PRRC2B SMNDC1 ZNF143 PDCL CEP152 RPP30 LSM12 TRERF1 DDB1 GIMAP2 TNFSF9 ATG2B DRG1 CENPH NDUFA9 UBL7 POLR2D EXOC2 ABCD3 PNPT1 QRSL1 TAP1
NCF4 CLIP2 FAH HSPG2 MOV10 PDE7A CYSTM1 MKNK2 DCAF11 ANAPC2 NCAPD2 CBFA2T2 ADAT1 FHIT GLE1 INTS11 CDC40 BCL2L13 NOP14 ERAL1 EIF4G1 XIRP1 PMM2 EXOSC10 THOC1
SLC38A1 TERF2IP RABGGTA MEAF6 NSUN5 PHF12 BTLA ABR SLFN5 SNX2 VRK2 NARS2 NUP93 RNASEH2B TXNDC9 LCK HCFC1 OGFR AKT1 TMEM126A CYBB TPCN1 TMEM214 COG7 CTH
EVI5 ZCCHC8 MSTO1 FANCD2 LARP4B ITGB8 CUL4A MAPK12 AP3B1 CDK5RAP3 BZW1 LARP6 NDUFS4 IK LANCL1 TRABD NDRG3 ITGB7 RSBN1 DHODH DIP2B SNRPB CHID1 SEC31A ARID3A
RRAGC ZCRB1 STX17 GCA YBEY ARHGEF7 ASCC1 MRPL15 RPA1 BPNT1 RFT1 GAK NUP98 TMBIM6 GPAT4 HARS2 HERC1 RBMXL1 STT3B SLC39A11 ANAPC4 OVCA2 AURKAIP1 WDR11 MAVS
UBR1 CHMP5 SLC16A7 GALE HLA-DMA NUDT1 KRT78 JAK3 NCOA5 DHX16 IPO9 ACADSB TRAPPC5 BSDC1 TAF7 CBLL1 MRPL54 UBA6 TNRC6C TJAP1 PLAA AGL MRPL19 GTF2A2 DDB2
TMUB1 EML2 PLEKHO1 CSTF3 BATF FBXO11 PRPF38B MRPL35 LMTK2 PAM16 BARD1 FABP3 CDK5 AMPD3 MRPS15 DCPS ADNP F9 CAD AP4B1 FCER1G PAPOLA FASTKD5 IRF7 POLR3D
PTGES2 AHR SIT1 AGFG1 MOB3A ALG2 MIEF1 ICAM3 DNAJC8 ZNF638 HUWE1 GPX4 HSDL2 IFIT5 TBC1D1 LARP1B PRKCD DOCK8 PPP6R1 EGLN1 GTPBP10 NOL10 ATF1 RDH14 RIC1
UNC45A GPKOW MTHFD2 ETNK1 ALG3 CCR7 SCAF1 CTR9 MORF4L2 KLHL34 MRPS6 UBFD1 POLI COX18 SLC7A1 ERAP2 LRCH1 ACTR10 SENP3 FNTA POGLUT1 GBP5 GSTCD CD27 C1orf35
SLC25A17 DCTN5 IKZF2 PPIH STARD13 WDR5 PPP6C EARS2 MRPS23 ARHGAP39 SEC16A SPTLC1 PSMC4 CDK11B GYS1 BST2 PPP2R2D MVD DNM2 TRIP10 DDX51 DNAJC7 PPP3CB FNBP4 PARP14
CCNK IRF3 KIAA1217 MAP4K1 NEK9 RBM34 DNAJC2 NSF POLA1 RMND5A GTF2H1 WDR36 ATP6V0A2 CUL3 DHX37 PPIP5K2 GRWD1 TFCP2 THOC5 MX2 RHOT1 IGBP1 PELO TFIP11 PAK1IP1
ERI1 METTL8 MRPS34 SMARCC2 AHDC1 SLBP SMC1A TNFSF11 RRS1 SPATA2 AKAP17A TEX264 FARSA RABGAP1 CAMK2D WDR43 MYBBP1A SYMPK GRM1 METTL1 TMEM167B VIPAS39 BMS1 ALG1 CENPV
RAP1GDS1 AP2B1 SIPA1L1 SEL1L FAS ZNF132 BYSL NAPG IQSEC1 SKP1 KIF5A IGHG3 NUP88 TRIM26 MED12 SLC15A4 BLOC1S1 NMRAL1 CHD4 DAXX STAT5A TBX3 NUP37 NDUFAF1 TMEM160
DR1 CDC50A PHKB MRRF GCDH DCK CD79A ROS1 SLC29A1 WDR77 LYST PARVG COPA USE1 SNX29 TAP2 GPAA1 SAMD9 RWDD4 NNT APOL3 RNF31 SNUPN GAS2 TAB1
ZC3H15 HSD17B8 HTT IRAG2 MRPL58 RNF25 GOLGA3 ORC2 BTAF1 DTD1 COPG1 INTS2 COPS7B AARSD1 SFSWAP UQCRB VPS53 IFI44 PGAM5 RBBP9 RABGGTB MRPL9 COMMD7 HP1BP3 SMARCB1
TBC1D5 ENY2 SLC38A5 SRP72 BCL2L1 CDK7 KRR1 XRCC1 ALOX5 PRPF18 ZBTB2 NFXL1 HSPA14 SUGP1 TLK1 HTATSF1 PSMG1 NDUFAF3 PPCS TOR2A HBS1L POLD4 ARID1A NOC2L EIF2B3
IPO4 COPS4 TMX4 GEMIN6 SAMM50 PSMB10 MRPL11 GDE1 MRPL48 MAD2L1BP FASTKD1 RBM7 GSTM2 CPSF7 TTC9 GABPB1 C1orf167 SLC25A46 CHRAC1 NAA15 NLE1 MANSC1 USF1 KDM4B GGA1
TCOF1 MAP2K7 RASSF5 MAN1A2 EXOSC6 CPT2 GNL1 NOSIP LATS1 TRAPPC4 OGT SREK1 SLC1A4 SRP68 MRPL40 CAMSAP1 PHF21A AGK FBXO6 SART1 NCAPH NRF1 STARD9 CXorf38 MON1B
NDUFS1 FAM149B1 DHTKD1 NUBP1 STAMBPL1 TXLNA ASCC2 BDH2 DDX55 VKORC1L1 SNX15 D2HGDH SEC23B CYFIP2 ZNF609 SLC25A4 PITPNA TMEM201 SEC23IP RFC5 GOLPH3 CTBS ABCF2 DDX46 BAZ1B
DOCK2 RGL2 RBM28 AP5Z1 ITGA4 PLXNA2 SMPD4 FAAP100 CCDC25 USP18 SMC5 TMEM165 RAB30 DHRS7B RALBP1 EYA3 CCAR1 ISG20L2 NPLOC4 MAP1S TRIP4 CLK3 SEC11A IFIT2 TSLIG2
RIPK3 VPS72 SASS6 SAMD9L CLCNKB MRPL24 CDC16 RABEP1 RAD51C GMIP PRCC ARHGEF2 ZNF891 CHD3 ELP4 HMGCR EIF3J COPG2 SIK2 TMA16 FYTTD1 THOC6 SEC24C ZC3H7A STIM1
ABCE1 SNX14 SRA1 TBC1D12 KDM6A ICMT TRMT5 OCIAD2 BCOR WDR3 EIF5 MRPL1 PCM1 ARF6 PLEKHA2 SART3 PAX5 C19orf47 TTC39A FCGR2B SH3GLB1 NGDN ADAR GTF2IRD1 RNF213
UAP1L1 BUD31 MITD1 NUP210 CCNY MRPS12 TRAPPC2L TRIM32 APH1A ADGRE5 REST CLASP1
